microRNA set: blood circulation (GO:0008015)
Species: Mus musculus
Database: miEAA, GO Annotations indirect mature

microRNAs (20):
mmu-miR-1195, mmu-let-7b-5p, mmu-miR-1839-5p, mmu-miR-329-3p, mmu-miR-181a-5p, mmu-miR-297a-5p, mmu-miR-298-5p, mmu-miR-709, mmu-miR-1199-5p, mmu-miR-30e-5p, mmu-miR-375-3p, mmu-miR-335-3p, mmu-miR-877-5p, mmu-miR-340-5p, mmu-miR-466i-3p, mmu-miR-5135, mmu-miR-362-3p, mmu-miR-124-3p, mmu-miR-3089-5p, mmu-miR-466f-3p
